Pathway: ATR signaling pathway
Species: Mus musculus
Database: NCI-Nature Pathway Interaction Database, Enrichment Map gene sets
Note: members projected from human orthologs

Genes (38):
Timeless Ppp2ca Ccna2 Mcm7 Cdc6 Rfc5 Rpa1 Fancd2 Cdk2 Rpa2 Ppp2r1a Rad1 Rfc2 Rfc3 Ywhab Brca2 Rad51 Rad9a Clspn Atrip Nbn Plk1 Rfc4 Cep164 Btrc
Rad17 Mdm2 Tipin Hus1 Cdc25c Ywhaz Fbxw11 Smarcal1 Cdc25a Mcm2 Ppp2r2b Topbp1 Chek1
